Organism: Homo sapiens
Source: miEAA, miRPathDB GO Biological process mature

microRNAs (9):
hsa-miR-34a-5p, hsa-miR-27a-5p, hsa-miR-146a-5p, hsa-miR-155-5p, hsa-miR-9-5p, hsa-miR-130a-3p, hsa-miR-574-3p, hsa-miR-140-5p, hsa-miR-138-5p

microRNA set: macrophage derived foam cell differentiation
